# Marie Unna hereditary hypotrichosis

Organism: Homo sapiens
Source: GenCC gene-disease validity submissions

Genes (2):
- EPS8L3 (EPS8 signaling adaptor L3): supportive (autosomal dominant, Orphanet) PMID:23099647
- HR (HR lysine demethylase and nuclear receptor corepressor): supportive (autosomal dominant, Orphanet) PMID:19122663

Identifier: MONDO:0018631
